Relations of Homo sapiens MYOT in MSigDB transcription factor motif sets, through Pathway Commons

MYOT has its expression controlled by GATA1; GATA4; GCM1; GFI1; LEF1; MYOD1; NF1; REPIN1; SOX5; TP53.